# PIP(20:4(8Z,11Z,14Z,17Z)/18:1(11Z))

Organism: Homo sapiens
Source: Harmonizome dataset HMDB Metabolites of Enzymes
Set type: metabolite
Association: protein-metabolite associations by manual literature curation
Measurement: association by literature curation

Genes (80):
ATP10D, PIGZ, PLSCR4, PITPNB, PIP4P2, PIP4P1, ATP8A1, PIGB, ATP10B, PLCB3, PREX1, INPP5D, PLSCR1, PIGS, ATP11A, PIK3CG, PLCD4, PIGQ, ASAP1, TPTE2, PTDSS2, PIGW, PIGO, ATP8B1, CAVIN2,
PIGY, PLCG2, PTEN, PLCE1, PIGN, PLCZ1, PITPNA, PITPNM1, PLEKHA8, PIGV, PITPNC1, PIK3C3, ATP11C, PIK3CD, PLSCR5, PIGH, PITPNM3, ATP10A, PLCXD1, PIGM, PTDSS1, PLCXD3, PIGX, ATP8A2, PLCH1,
PIGL, PLCB1, PLCG1, PIGG, PIGC, ATP8B4, PISD, PLA1A, ATP8B3, PLCXD2, PIGU, PLCH2, ATP9A, PIGA, PLSCR2, PLCB4, PLCB2, PIK3CB, PLTP, PLCD3, ACAP1, PIGF, ATP8B2, PIK3CA, PITPNM2,
INPPL1, PLSCR3, ATP11B, PIGT, PLCD1

Link: http://www.hmdb.ca/metabolites/HMDB10021
